Gene set: SARS Perturbation; 209 Down Genes from GEN3VA Mouse Lung; Accession: GSE19137 Platform: GPL1261 Entry 5
Species: Mus musculus
Database: Enrichr library COVID-19 Related Gene Sets 2021
Study: GSE19137
Set type: gene sets from coronavirus studies: infection signatures, host interactors and screen hits
Resource: https://maayanlab.cloud/covid19/

Genes (198):
Emc2 Rps7 Sftpc Acyp2 CYP2F1 Aldh6a1 Rbm3 Uqcrc2 Tek Inmt Lamp2 Dmkn Efemp1 Lamp1 Rps17 Sftpd Rps18 Dcn Serping1 Crip1 Rpl11 Ttn Rpl26 Coxfa4 Fhl1
Serinc3 Picalm Fbxo16 Lrat Nr1d2 Wfdc2 Tnnc2 Glod4 S100a6 Ces1g Sec61g Rab5a Hp Ppib Mgp Vcl Lyve1 Vdac3 Pdgfra Cst3 Chchd1 Uqcrb Snrpd2 Vbp1 Pon1
Cfh Rab9 Abracl Rgs2 Dstn Elovl5 Chia1 S100g Lyz1 Dnaja1 Ppia Cntn1 Hlf Prrg3 Ppic Scgb3a2 Glo1 Mrpl20 Gpr155 Cycs Slc34a2 Ssr3 Scp2 Pcolce2 Scgb1a1
Rps19 Gng10 Oat Ndufa1 Rpl36al Dbi Tmt1a Sumo2 Fstl1 Dbp Dpt Errfi1 Nme2 Rps27l Cd164 Ctsc Egfl6 Aldh1a1 Lpl Ddx3x Sftpb Actl7b Rgcc Vamp8 Srp14
Tmem50b Sh3bgrl Naca Rpl23 Bex4 Fmo2 Mamdc2 Rhoq Smim15 Anxa1 Rabl2 Bnip3 Haus4 Cyb5a Nrp1 Ogn Scd1 Pls3 Sar1b Tbca Il18 Ctsh Cd151 Psma3 S100a10
Foxa1 Npnt Pisd Col6a3 Nop10 Ptgr1 Acadsb Ndufb3 Hsd11b1 Lgals1 Ube2e1 Mrps18c Gsto1 G0s2 Scn7a Sftpa1 Rpl22 ZNF780A Rpl15 Itga8 Ndufc2 Serpine2 Atp1b1 Pkd2 Nupr1
Limch1 Klf9 Dram1 Rps23 F2r Cd36 Pgrmc1 Rps26 Trim46 Arrdc3 Psma2 Rnase4 Thbd Gsta3 Cox7a2 Pin4 Cdo1 Rgs5 Fabp5 Atp6v0e Mgst1 Myadm Il33 Vegfa Cetn3
Fxyd1 Hc Gtf2b Myh10 Col3a1 Enpep Rpl21 Igfbp5 Tvp23b Rpl10a Tagln P4hb Rps15a Ndufa6 Cat Selenbp1 Dynlrb2 Dynlt3 Pmp22 Cd81 Fabp4 Plxdc2 Sparcl1
